Organism: Homo sapiens
Source: Enrichr library DisGeNET
Set type: genes associated with a disease
Resource: https://www.disgenet.org

Genes (28):
CYP3A4, APC, SEPTIN9, SH3GL1, NQO1, HRX, DAPK1, PRDM2, SOCS1, OPN1LW, FN1, MLH1, NCKIPSD, EIF4E, MSH2, RUNX1, FANCB, KMT2A, FLT3, BCR, FHIT, TOP2B, TP53, PRG4, PAG1,
MGMT, CREBBP, PCBP4

Set: Treatment related leukaemia
